GO term: growth hormone receptor activity
Species: Macaca mulatta
Database: Gene Ontology annotations
Description: Combining with a growth hormone and transmitting the signal from one side of the membrane to the other to initiate a change in cell activity.
Identifier: GO:0004903
Parent terms: is a cytokine receptor activity
Aspect: molecular function
Evidence codes: IBA biological aspect of ancestor; IEA electronic annotation

Genes annotated directly (1):
- GHR (growth hormone receptor): enables, IEA; IBA
